Organism: Danio rerio
Source: FishEnrichr library GO Biological Process GeneRIF
Set type: genes linked to the term through PubMed papers that mention both

Genes (11):
- 192346
- akap12b (A-kinase anchoring protein 12b)
- bmp3 (bone morphogenetic protein 3)
- cdh5 (cadherin 5)
- glcci1a (glucocorticoid induced 1a)
- myh9a (myosin, heavy chain 9a, non-muscle)
- nme2a (NME/NM23 nucleoside diphosphate kinase 2a)
- nme2b.1 (NME/NM23 nucleoside diphosphate kinase 2b, tandem duplicate 1)
- nme2b.2 (NME/NM23 nucleoside diphosphate kinase 2b, tandem duplicate 2)
- notch3 (notch receptor 3)
- s1pr1 (sphingosine-1-phosphate receptor 1)

Gene set: regulation of vascular permeability (GO:0043114)
